# Alcohol Withdrawal Delirium

Organism: Homo sapiens
Source: DisGeNET, all sources
Class: Disease or Syndrome

Score 0.3 or more (2):
- GRM8 (glutamate metabotropic receptor 8)
- CLOCK (clock circadian regulator)

Score below 0.1, mostly text-mined (21):
- SLC6A3 (solute carrier family 6 member 3)
- CNR1 (cannabinoid receptor 1)
- DRD3 (dopamine receptor D3)
- ALDH2 (aldehyde dehydrogenase 2 family member)
- CCK (cholecystokinin)
- CCKAR (cholecystokinin A receptor)
- CHRM2 (cholinergic receptor muscarinic 2)
- COMT (catechol-O-methyltransferase)
- DBH (dopamine beta-hydroxylase)
- DRD2 (dopamine receptor D2)
- MTOR (mechanistic target of rapamycin kinase)
- GRIK3 (glutamate ionotropic receptor kainate type subunit 3)
- GRM7 (glutamate metabotropic receptor 7)
- MAPT (microtubule associated protein tau)
- NPY (neuropeptide Y)
- OPRM1 (opioid receptor mu 1)
- RPS6KB1 (ribosomal protein S6 kinase B1)
- SLC6A4 (solute carrier family 6 member 4)
- TH (tyrosine hydroxylase)
- VEGFA (vascular endothelial growth factor A)
- LOC110806262

UMLS: C0001957
